# Nomifensine

Organism: Homo sapiens
Source: DSigDB
Evidence: PubChem bioassay activity

Targets (2):
- EHMT2 (euchromatic histone lysine methyltransferase 2): Potency 14.1254 uM
- GLS (glutaminase): Potency 12.5893 uM
